GO term: tricarboxylic acid cycle heteromeric enzyme complex
Species: Candidozyma auris
Database: Gene Ontology annotations
Description: Any of the heteromeric enzymes that act in the TCA cycle.
Identifier: GO:0045239
Synonyms: TCA cycle enzyme complex
Parent terms: is a catalytic complex; part of cytoplasm
Child terms with annotated genes: oxoglutarate dehydrogenase complex (2)
Aspect: cellular component
Evidence codes: IEA electronic annotation

Genes annotated directly (2):
- CJI97_001399: part of, IEA
- B9J08_001207: part of, IEA

Further genes annotated to more specific terms (2):
- B9J08_000469
- CJI97_000469
